Phenotype: Abnormal position of hair whorl
Species: Homo sapiens
Database: Human Phenotype Ontology gene annotations
Description: Hair growth from a single point on the scalp in any location other than lateral to the midline and close to the vertex of the skull.
Identifier: HP:0010814
Synonyms: Abnormal location of hair swirl
Parent terms: is a Abnormal hair whorl

Genes with this phenotype in their diseases (1):
- MAN1B1 (mannosidase alpha class 1B member 1): MAN1B1-CDG (ORPHA:397941, occasional)
